Disease: galactosialidosis
Species: Danio rerio
Database: Alliance of Genome Resources disease annotations
Description: A lysosomal storage disease that is characterized by combined deficiency of beta-galactosidase and neuraminidase that has material basis in homozygous or compound heterozygous mutation in the CTSA gene on chromosome 20q13.
Identifier: DOID:0080540
Synonyms: cathepsin A deficiency; COMBINED DEFICIENCY OF SIALIDASE AND BETA GALACTOSIDASE; deficiency of cathepsin A; Goldberg syndrome; GSL; Lysosomal Protective Protein Deficiency
Parent terms: is a lysosomal storage disease
Evidence codes: IEA electronic annotation

Associated genes (1):
- ctsa (cathepsin A): implicated via orthology, IEA based on CTSA (Hsa)
